Cell type: Acinar cell, Pancreas, Pancreatic Ductal Adenocarcinoma
Species: Mus musculus
Database: CellMarker 2.0
Cell Ontology: CL:0000622
Papers: Cell of Origin Influences Pancreatic Cancer Subtype. Cancer discovery 2021 (PMID 34009137)
Tissue: Pancreas
Condition: Pancreatic Ductal Adenocarcinoma

Marker genes (1):
- Olfm1 (olfactomedin 1): reported as AMY; experiment (PMID 34009137)
